# autosomal dominant primary microcephaly 27

Organism: Rattus norvegicus
Source: Rat Genome Database disease ontology annotations
Evidence codes: ISO sequence orthology

A primary microcephaly that is characterized by small head circumference apparent in early childhood and associated with global developmental delay manifest as delayed walking, inability to walk, impaired intellectual development, and poor or absent speech and that has material basis in heterozygous mutation in the LMNB2 gene on chromosome 19p13.

Genes annotated directly (1):
- Lmnb2 (lamin B2): ISO from OMIM; ISO from ClinVar PMID:25741868

Identifier: DOID:0051038
Synonyms: MCPH27
Parent terms: is a autosomal dominant primary microcephaly
